Organism: Homo sapiens
Source: Enrichr library ARCHS4 TFs Coexp
Set type: genes whose expression correlates most with the named gene across public RNA-seq samples
Resource: http://amp.pharm.mssm.edu/archs4

Genes (299):
ABHD18, ABRAXAS1, AC004980.9, AC007163.1, AC009022.1, AC013262.1, AC016142.1, AC016894.1, AC018463.5, AC055733.1, AC066615.1, AC066692.3, AC073065.3, AC074141.3, AC098824.6, AC104981.1, AC105342.1, AC109486.1, AC109829.2, AC110926.4, AC156455.2, ADGRG2, ADRA1A, AGBL4, AHI1,
AL133335.1, AL137860.1, ALG1L9P, ANAPC5, ANKRD36B, ANKRD36C, ANKRD44, AP006285.1, AP006285.2, AP1S3, AP4S1, ARHGAP15, ARRDC3, ASPA, ATL2, ATP5F1AP10, ATP5MGP4, BNIP3P5, BST1, BUB1B, C1orf167, C1orf56, C2orf81, C9orf72, CA5A,
CARD8, CARM1LP, CASP4, CATIP, CATSPER2, CCDC122, CCDC144A, CCDC62, CCNHP1, CD244, CEACAM22P, CENPC, CEP83, CERKL, CFAP69, CH17-264B6.3, CH17-264B6.4, CH17-39B16.1, CNR2, COG5, CORIN, CPNE8, CTA-313A17.3, CTB-50L17.14, CTD-2026D20.3,
CYP46A1, DENND4A, DMC1, DNAH17, DOC2A, DTWD1, DTX3L, DUSP19, EED, EFCAB3, EIF4E, EPC1, F2RL3, FAM111A, FAM124B, FAM221A, FAM228B, FAM9B, FANCD2P2, FIRRM, FLJ42102, FRMD4B, FUT2BP, GALK2, GALR1,
GANC, GAPT, GCNA, GCSAML, GDF5-AS1, GEN1, GHC-210E9.2, GJA1P1, GLIPR1L2, GVQW1, HEATR4, HNRNPA1P62, HOGA1, IHO1, IKZF1, ILKAP, IQGAP2, IZUMO2, KCNV1, KIR3DX1, KRT17P5, KRT17P7, KRTAP10-7, KRTAP12-3, LAMTOR3P2,
LDHBP1, LHFPL5, LINC02898, LPO, LRRC37A5P, LRRC37A7P, LYPD5, MAS1, MCF2L2, MCHR2, MCM9, MDM4, MDS2, MGAT4A, MIER1, MIX23P3, MNS1, MOGAT3, MORN3, MPHOSPH8, MPP4, MPV17L, MPZL2, MRLN, MTCO1P24,
MTCYBP19, MTND4P30, MYLK3, NGLY1, NPAP1P3, NUGGC, ODF2L, OLA1P3, OPA3, P2RX5-TAX1BP3, PCDHB13, PDZD9, PHKG1, PIK3CG, PKD1L2, PLA2G4C, PLIN5, PMS2P10, PMS2P5, PNPLA1, PPIL3, PPTC7, PRDM5, PRIMPOL, PRPF39,
PTEN, RAB32, RABL2A, RAD51AP1, RAD51D, RNF223, RP1-217P22.2, RP11-134K1.2, RP11-147I3.1, RP11-153I24.5, RP11-153M7.3, RP11-169L17.3, RP11-177A2.5, RP11-209M4.1, RP11-346I3.2, RP11-3D23.1, RP11-437B10.1, RP11-452D2.2, RP11-586D19.1, RP11-693N9.2, RP11-737O24.3, RP11-756A22.7, RP11-797J4.1, RP11-802O23.4, RP11-927P21.5,
RP11-956A19.1, RP11-956J14.2, RP13-824C8.2, RPL12P6, RPL23AP36, RPL23AP6, RPL29P25, RPL31P33, RPL36AP53, RPL39P26, RPL3P11, RPL5P20, RPL5P8, RPL7P42, RPLP0P7, RPS2P6, RPS4XP7, RPS4Y2, S100Z, SACK1D, SBF2, SENP7, SHC1P2, SHISA9, SKINT1L,
SKP1, SLC14A2, SLC36A2, SLC9A7P1, SLFN12L, SMCO2, SMN1, SOCS4, SPATA6L, SPDYA, SPDYE11, SPDYE3, SPDYE9, SRR, STARD8, STRC, SUGT1, TACC1, TAF8, TASL, TCEA1P2, TCEAL3, TCEANC2, TCF4, THOC1,
TK2, TMEM116, TMEM192, TMEM213, TMEM220, TMEM230, TMEM91, TMPRSS11BNL, TPM4P1, TRAPPC2, TRIM60, TTC1, TTC14, TTF1, ULK4, UQCRHL, USP16, USP37, VMA21, VWA2, XKR5, ZBTB20, ZBTB25, ZBTB8B, ZC3H6,
ZC3H8, ZFP92, ZNF175, ZNF180, ZNF275, ZNF283, ZNF320, ZNF37BP, ZNF471, ZNF506, ZNF665, ZNF674, ZNF713, ZNF716, ZNF726, ZNF793, ZNF804B, ZNF814, ZNF835, ZNF844, ZNF849P, ZNF891, ZNF99, ZWILCH

Set: ZNF439 human tf ARCHS4 coexpression
